microRNA set: positive regulation of angiogenesis (GO:0045766)
Species: Mus musculus
Database: miEAA, GO Annotations indirect mature

microRNAs (240):
mmu-let-7a-5p, mmu-let-7b-5p, mmu-let-7e-5p, mmu-miR-101a-3p, mmu-miR-101b-3p, mmu-miR-105, mmu-miR-106a-5p, mmu-miR-106b-5p, mmu-miR-107-3p, mmu-miR-1187, mmu-miR-1188-5p, mmu-miR-1192, mmu-miR-1194, mmu-miR-1198-5p, mmu-miR-1199-5p, mmu-miR-122-5p, mmu-miR-124-3p, mmu-miR-125a-5p, mmu-miR-125b-2-3p, mmu-miR-125b-5p, mmu-miR-1264-3p, mmu-miR-126a-3p, mmu-miR-126a-5p, mmu-miR-128-3p, mmu-miR-129-1-3p,
mmu-miR-129-2-3p, mmu-miR-129-5p, mmu-miR-132-3p, mmu-miR-133a-3p, mmu-miR-134-5p, mmu-miR-136-5p, mmu-miR-138-5p, mmu-miR-141-3p, mmu-miR-144-3p, mmu-miR-146a-5p, mmu-miR-146b-5p, mmu-miR-148a-3p, mmu-miR-148b-3p, mmu-miR-149-5p, mmu-miR-150-5p, mmu-miR-152-3p, mmu-miR-155-5p, mmu-miR-15a-5p, mmu-miR-16-5p, mmu-miR-17-3p, mmu-miR-17-5p, mmu-miR-181a-5p, mmu-miR-181b-5p, mmu-miR-181d-5p, mmu-miR-182-3p,
mmu-miR-185-5p, mmu-miR-186-5p, mmu-miR-1894-3p, mmu-miR-1894-5p, mmu-miR-1896, mmu-miR-1898, mmu-miR-18a-5p, mmu-miR-1903, mmu-miR-190a-5p, mmu-miR-1912-3p, mmu-miR-1933-3p, mmu-miR-1942, mmu-miR-1943-5p, mmu-miR-1952, mmu-miR-195a-5p, mmu-miR-1960, mmu-miR-1969, mmu-miR-196a-5p, mmu-miR-196b-5p, mmu-miR-1970, mmu-miR-1971, mmu-miR-1981-5p, mmu-miR-199a-3p, mmu-miR-199a-5p, mmu-miR-19b-3p,
mmu-miR-1a-3p, mmu-miR-1b-5p, mmu-miR-200a-3p, mmu-miR-200b-3p, mmu-miR-200c-3p, mmu-miR-203-3p, mmu-miR-204-5p, mmu-miR-207, mmu-miR-20a-5p, mmu-miR-20b-5p, mmu-miR-210-3p, mmu-miR-212-3p, mmu-miR-217-5p, mmu-miR-21a-5p, mmu-miR-22-3p, mmu-miR-222-3p, mmu-miR-223-3p, mmu-miR-224-5p, mmu-miR-24-3p, mmu-miR-26a-5p, mmu-miR-27a-3p, mmu-miR-27a-5p, mmu-miR-27b-3p, mmu-miR-291a-3p, mmu-miR-294-3p,
mmu-miR-295-3p, mmu-miR-297a-5p, mmu-miR-297b-3p, mmu-miR-297b-5p, mmu-miR-297c-5p, mmu-miR-298-5p, mmu-miR-29b-3p, mmu-miR-29c-3p, mmu-miR-301b-3p, mmu-miR-302a-3p, mmu-miR-302b-3p, mmu-miR-302d-3p, mmu-miR-3064-5p, mmu-miR-3065-5p, mmu-miR-3066-5p, mmu-miR-3073a-3p, mmu-miR-3074-2-3p, mmu-miR-3085-3p, mmu-miR-3086-3p, mmu-miR-3097-3p, mmu-miR-30a-5p, mmu-miR-30b-5p, mmu-miR-30c-5p, mmu-miR-30d-5p, mmu-miR-30e-5p,
mmu-miR-31-5p, mmu-miR-3102-5p, mmu-miR-3110-5p, mmu-miR-320-3p, mmu-miR-324-3p, mmu-miR-326-3p, mmu-miR-329-3p, mmu-miR-33-5p, mmu-miR-338-5p, mmu-miR-340-5p, mmu-miR-342-3p, mmu-miR-344f-5p, mmu-miR-3470a, mmu-miR-3470b, mmu-miR-3473a, mmu-miR-3473c, mmu-miR-3473d, mmu-miR-34a-5p, mmu-miR-34b-5p, mmu-miR-362-3p, mmu-miR-362-5p, mmu-miR-376b-3p, mmu-miR-377-3p, mmu-miR-381-3p, mmu-miR-384-3p,
mmu-miR-384-5p, mmu-miR-425-5p, mmu-miR-429-3p, mmu-miR-431-5p, mmu-miR-434-3p, mmu-miR-448-3p, mmu-miR-450b-5p, mmu-miR-451a, mmu-miR-452-5p, mmu-miR-453, mmu-miR-466a-3p, mmu-miR-466a-5p, mmu-miR-466b-3p, mmu-miR-466b-5p, mmu-miR-466c-3p, mmu-miR-466c-5p, mmu-miR-466d-3p, mmu-miR-466d-5p, mmu-miR-466e-3p, mmu-miR-466e-5p, mmu-miR-466f-3p, mmu-miR-466g, mmu-miR-466h-5p, mmu-miR-466i-3p, mmu-miR-466i-5p,
mmu-miR-466j, mmu-miR-466k, mmu-miR-466l-3p, mmu-miR-466l-5p, mmu-miR-466m-3p, mmu-miR-466m-5p, mmu-miR-466n-3p, mmu-miR-466n-5p, mmu-miR-466o-3p, mmu-miR-466o-5p, mmu-miR-466p-3p, mmu-miR-466p-5p, mmu-miR-466q, mmu-miR-467f, mmu-miR-467g, mmu-miR-484, mmu-miR-495-3p, mmu-miR-499-5p, mmu-miR-509-5p, mmu-miR-5101, mmu-miR-511-3p, mmu-miR-511-5p, mmu-miR-5119, mmu-miR-5125, mmu-miR-5127,
mmu-miR-532-3p, mmu-miR-539-3p, mmu-miR-541-5p, mmu-miR-590-3p, mmu-miR-599, mmu-miR-615-5p, mmu-miR-669b-5p, mmu-miR-669d-5p, mmu-miR-669e-5p, mmu-miR-669f-3p, mmu-miR-669h-3p, mmu-miR-669i, mmu-miR-669j, mmu-miR-669k-3p, mmu-miR-669m-3p, mmu-miR-669m-5p, mmu-miR-673-5p, mmu-miR-674-5p, mmu-miR-675-3p, mmu-miR-677-5p, mmu-miR-692, mmu-miR-693-3p, mmu-miR-717, mmu-miR-741-3p, mmu-miR-758-3p,
mmu-miR-760-3p, mmu-miR-7a-1-3p, mmu-miR-7a-2-3p, mmu-miR-7a-5p, mmu-miR-7b-5p, mmu-miR-802-5p, mmu-miR-871-5p, mmu-miR-875-3p, mmu-miR-876-5p, mmu-miR-882, mmu-miR-883a-3p, mmu-miR-883b-3p, mmu-miR-9-5p, mmu-miR-92a-2-5p, mmu-miR-93-5p
